DENND4C (Homo sapiens): relations recorded in MSigDB transcription factor motif sets

DENND4C has its expression controlled by FOXC1; FOXF2; FOXL1; FOXO4; MYOG.